Gene set: rnf11
Organism: Homo sapiens
Source: Harmonizome dataset GeneRIF Biological Term Annotations
Set type: biological term
Association: gene-biological term associations from literature-supported statements describing functions of genes
Measurement: association by literature curation
ring finger protein 11. The protein encoded by this gene contains a RING-H2 finger motif, which is known to be important for protein-protein interactions. The expression of this gene has been shown to be induced by mutant RET proteins (MEN2A/MEN2B). The germline mutations in RET gene are known to be responsible for the development of multiple endocrine neoplasia (MEN). [provided by RefSeq, Jul 2008] (NCBI Entrez Gene Database, 26994)

Genes (7):
EGFR, NFKB1, RNF11, TAX1BP1, TNFAIP3, WWP1, ZFYVE9
